Transcription factor: TSHZ1 (teashirt zinc finger homeobox 1)
Species: Homo sapiens
Database: ChEA3, Enrichr query co-occurrence library
Content: the 300 genes that most often appear with the factor in gene lists submitted for enrichment analysis

Co-occurring genes (298):
PTGR3, EGR1, BHLHE40, NCOA3, LRIG1, ZFHX3, MEIS2, HHAT, PXDN, NFIA, NR2F2, CTDSP2, PIK3R1, SERPINB8, JUN, DPYSL2, NRP1, HOOK2, DUSP6, ID2, TGFBR3, MEIS1, PRKCSH, DLEC1, DUSP12,
AHNAK, NFIX, SMIM29, IGFBP5, SMARCA2, NFIB, NR2F1, ID3, TCF7L2, CD44, DDR2, ITM2C, PLPPR3, FOS, PRNP, FOSL2, PLPP3, AURKB, THBS1, TNS3, SGK1, SMAD7, TXNIP, ETS1, ARID5B,
KLF4, TIMP3, ZEB2, TNS1, KLF6, KLF9, HIVEP2, CITED2, DDIT4, TRPS1, ZMIZ1, ARL4C, CCN1, EMP1, BTG2, CELSR1, BTG1, DNPEP, NDRG1, PTP4A3, TSHZ3, PRSS23, PBX1, RHOB, MAML3,
TRAF3, SETBP1, CDKN1A, VIM, FOXP1, TGFBR2, NR3C1, PDPK1, ZBTB20, NEDD9, JAG1, HOOK1, MAF, ADAMTS1, BACH2, ZFP36L1, MRTFA, IRS2, CADM1, PHLDA1, FBXO32, ATXN1, HECA, TGFBI, ARHGEF3,
EBF1, PXMP2, CHD6, GSN, SOX4, ABCA1, JUNB, MLF2, RORA, TSC22D1, PDE4B, MEF2C, VCAN, CCND1, PCDHB16, SERPINE2, CXCR4, PCDH7, FOXN3, SMAD3, MYCBP2, NAV2, EFNB2, SATB1, RUNX1,
TSHZ2, MAFB, POLR1G, ENC1, ALCAM, JARID2, AUTS2, DUSP4, TIMP2, ATF3, PIGU, CXXC5, KLF2, PTCH1, IGF1R, AFF3, TGFB2, RGS2, TINAGL1, SORL1, BCL11B, ATP1B1, GNPDA1, SEMA3C, NRIP1,
PBX3, CXCL12, SULF2, GJA1, MTSS1, EPHA4, SOX9, BCL6, KLHL24, EPAS1, ID1, ARRDC3, CCN2, NELL2, KCTD12, WLS, FLRT2, CYP1B1, KLF12, FLNB, IRS1, PLXNA2, PRKCA, CDC42EP3, LPAR1,
ARID1B, CDH2, PITRM1, DUSP5, FOXO1, PDZRN3, ZBTB16, MBNL2, EFNA5, MXI1, CHD7, DHRS3, ANTXR2, HTRA1, NFIL3, DACH1, BCL11A, PDCD4, SIPA1L2, UNC5B, NFIC, S1PR1, SOCS2, SASH1, GAS1,
PLK2, RETREG1, ZEB1, SH3PXD2A, EFNA2, CAV1, ANK3, BCL2, SLC40A1, FOXO3, AKAP12, APP, ANK1, SPRY2, IRF2BP2, CRIM1, VSIG2, PMEPA1, PLAGL1, GATD3, CCND2, PKN1, NIBAN1, TRIB1, ADGRL2,
CAMK2N1, CHST11, TENT5A, ITPR1, COL4A1, ETS2, FBN1, ST3GAL1, NR4A2, PDGFRA, CDH11, TRIB2, ZSWIM6, NREP, CACNA1A, GADD45G, SLC2A1, NUAK1, TLE4, IGFBP4, MN1, EGR2, CD82, LMO4, MLLT3,
CPEB2, SOX6, HEG1, ADGRG1, CELF2, SEMA6A, CNTN1, CHEK2, ANXA1, FGFR1, COL5A1, ZFHX4, FGFR2, NCAM1, SELENOP, NR4A1, NCOR2, MGLL, PAG1, MYLK, CEMIP2, ADD3, DST, ITPR2, TOX,
COL4A2, DAB2, COLEC11, CDKN2C, FZD1, NFKBIZ, FKBP5, VEGFA, F2R, PDGFC, KITLG, TOB1, IQGAP2, ERRFI1, ROBO1, IER3, PRDM1, ZMYND8, FAT1, DCN, ATP2B4, TSPAN5, MKI67
